Organism: Homo sapiens
Source: Harmonizome dataset Pathway Commons Protein-Protein Interactions
Set type: interacting protein
Association: protein-protein associations from low-throughput or high-throughput protein-protein interaction data
Measurement: association by data aggregation

Genes (7):
ALDOA, APP, CREB3, HNF4A, NRF1, PTGDS, UBC

Set: BCAT2
branched chain amino-acid transaminase 2, mitochondrial. This gene encodes a branched chain aminotransferase found in mitochondria. The encoded protein forms a dimer that catalyzes the first step in the production of the branched chain amino acids leucine, isoleucine, and valine. Multiple transcript variants encoding different isoforms have been found for this gene. [provided by RefSeq, Sep 2009] (NCBI Entrez Gene Database, 587)
Link: http://www.ncbi.nlm.nih.gov/gene/587
